Relations of Homo sapiens TMEM237 in MSigDB transcription factor motif sets, through Pathway Commons

TMEM237 has its expression controlled by CUX1.